Organism: Caenorhabditis elegans
Source: WormBase phenotype annotations

Genes whose perturbation gives this phenotype (6):
- F59G1.10 (ncRNA): (allele) WB:WBVar00088774; (allele) WB:WBVar00143592
- F59G1.12 (ncRNA): (allele) WB:WBVar00143592
- F59G1.13 (ncRNA): (allele) WB:WBVar00143592
- F59G1.4 (LisH domain-containing protein;VQ domain-containing protein): (allele) WB:WBVar00088774; (allele) WB:WBVar00143592
- lin-4 (ncRNA): (allele) WB:WBVar00088774; (allele) WB:WBVar00143592
- mab-9 (T-box protein 12): (allele) WBPaper00031616

Phenotype: male copulatory structure absent
Animals lack the specialized structures of the male tail which allow the animal to sense the presence of the hermaphrodite, search her body for the vulval opening, grasp onto the vulva, and to transfer sperm (Wormatlas).
Identifier: WBPhenotype:0000432
Parent terms: is a male copulatory structure development variant
